Organism: Canis lupus familiaris
Source: Gene Ontology annotations
Aspect: biological process
Evidence codes: IEA electronic annotation

Genes annotated directly (1):
- PNPO (pyridoxamine 5'-phosphate oxidase): involved in, IEA

GO term: pyridoxine biosynthetic process
The chemical reactions and pathways resulting in the formation of pyridoxine, 2-methyl-3-hydroxy-4,5-bis(hydroxymethyl)pyridine, one of the vitamin B6 compounds.
Identifier: GO:0008615
Synonyms: pyridoxine anabolism; pyridoxine biosynthesis; pyridoxine formation; pyridoxine synthesis
Parent terms: is a pyridoxine metabolic process; is a vitamin B6 biosynthetic process
